PON2
Homo sapiens, miEAA, NPInter mature

microRNAs (93):
hsa-miR-205-3p, hsa-miR-340-5p, hsa-miR-3188, hsa-miR-142-3p, hsa-miR-497-3p, hsa-miR-642a-5p, hsa-miR-18b-5p, hsa-miR-375-3p, hsa-miR-138-2-3p, hsa-miR-612, hsa-miR-668-3p, hsa-miR-4782-5p, hsa-miR-129-2-3p, hsa-miR-466, hsa-miR-520c-3p, hsa-miR-518a-3p, hsa-miR-1252-5p, hsa-miR-28-3p, hsa-miR-520f-3p, hsa-miR-195-3p, hsa-miR-30e-3p, hsa-miR-892c-3p, hsa-miR-487a-3p, hsa-miR-16-1-3p, hsa-miR-106a-3p,
hsa-miR-409-3p, hsa-miR-302e, hsa-miR-526b-3p, hsa-miR-154-3p, hsa-miR-30d-3p, hsa-miR-26b-3p, hsa-miR-219a-5p, hsa-miR-512-3p, hsa-miR-302c-3p, hsa-miR-23a-3p, hsa-miR-1243, hsa-miR-4676-3p, hsa-miR-373-3p, hsa-miR-518c-3p, hsa-miR-93-3p, hsa-miR-20b-3p, hsa-miR-520e-3p, hsa-miR-4276, hsa-miR-520d-3p, hsa-miR-18a-3p, hsa-miR-519d-3p, hsa-miR-19b-1-5p, hsa-miR-3133, hsa-miR-30a-3p, hsa-miR-606,
hsa-miR-372-3p, hsa-miR-485-3p, hsa-miR-15b-5p, hsa-miR-517-5p, hsa-miR-5590-3p, hsa-miR-520b-3p, hsa-miR-2113, hsa-miR-17-3p, hsa-miR-106b-3p, hsa-miR-124-3p, hsa-miR-302d-3p, hsa-miR-2053, hsa-miR-186-3p, hsa-miR-518d-3p, hsa-miR-520a-3p, hsa-miR-302a-3p, hsa-miR-618, hsa-miR-503-3p, hsa-miR-623, hsa-miR-23b-3p, hsa-miR-194-3p, hsa-miR-630, hsa-miR-518b, hsa-miR-302b-3p, hsa-miR-151b,
hsa-miR-3163, hsa-miR-646, hsa-miR-548t-5p, hsa-miR-20a-3p, hsa-miR-151a-3p, hsa-miR-518f-3p, hsa-miR-4316, hsa-miR-539-3p, hsa-miR-548b-3p, hsa-miR-130a-3p, hsa-miR-424-5p, hsa-miR-548n, hsa-miR-452-3p, hsa-miR-1294, hsa-miR-649, hsa-miR-425-5p, hsa-miR-103a-2-5p, hsa-miR-19a-3p
